Organism: Homo sapiens
Source: TFLink, small- and large-scale evidence (part 1 of 5)

Targets (16327):
NPHS2, ZNF217, RAB39A, DDX1, ZNF552, SENP3-EIF4A1, RNF141, IFNL3, CYSRT1, PEX11A, LAD1, SYT16, THSD1, SCML4, ARHGAP4, ZNF600, KCTD2, CDCA3, NEK7, AURKAIP1, STRIP2, VPS41, HAVCR2, TP53INP2, RUBCN,
SPACA6, STYK1, FOXP4, SNUPN, PPP1R9B, TMEM253, BIK, MAP3K7CL, MYO1C, RBFA, HAUS6, TMTC1, ANXA5, CEP192, CCR8, UBA5, PDLIM2, NLRC4, WDR45B, STX16, PTGR2, CDK11B, NEFH, TCEA1, APMAP,
PTN, RYR2, CCDC8, RNF175, NEUROD4, SLC35D1, TAFA5, CRB2, ASB8, MED21, ENPP6, NOC4L, LCN15, NDUFB7, LRRC8A, SGK3, BTN2A2, CLN8, DHRS4L2, TMEM200B, DNASE1L2, ZRANB2, GPR27, DCUN1D4, YEATS2,
TRMT61B, SLC10A6, TREM2, DLX2, UQCC6, GIMAP2, YWHAQ, LPAR5, NEIL2, WASF2, CDKL3, TMED2, RPL23, CTSV, ZNFX1, NNMT, PKP1, SCNM1, IKBKB, SMIM36, RUSC2, HCFC1R1, CFAP73, COL2A1, USP49,
SPRTN, LSAMP, P2RY8, SEC31B, HEY1, CHAD, PDSS1, IGKJ1, EEF1E1-BLOC1S5, CELA2B, MRPS16, TMEM43, COL11A1, TMEM233, TSPO, SPMIP8, RPS25, PEX10, PENK, EN1, ERO1A, TSNAX-DISC1, INPP5E, TMIGD2, HSPE1-MOB4,
ZNF280D, PNPLA4, FCAR, CLPTM1L, IL17C, CRPPA, VWDE, CTHRC1, PEX39, LGI1, ENOPH1, RAB27B, IFT38, VTI1A, CD9, MCMBP, DHRS12, C5orf22, FNDC1, SETMAR, TP53BP1, ANKS4B, HIGD2A, CXXC5, MRGPRX2,
ELMO1, KCNJ2, MED12, BPHL, BRF2, PSCA, PCSK1, SELENOT, STAT4, ZNF518B, TGM3, RAPGEF6, PRKAB2, CRYBA1, C1orf226, SORBS3, NLGN2, TOMM7, ZNF7, PRR4, RBM26, PANK4, MPZL2, MAD2L2, CAPRIN1,
KCNA7, ITPR2, SRSF10, GGA1, SCAPER, JMJD7, ADIRF, GPR150, CCDC169, ALCAM, RNF135, NR1I2, LMF1, CHRM2, SCLY, PTPRT, SYCE2, RDH16, ZP3, RPS5, LPCAT1, PEX1, GORASP2, TIMM10B, MORN3,
TBX22, ZNF347, STRN4, IL23R, FOXH1, DYRK1B, SORBS1, ARSD, MCUB, CNKSR1, HIRIP3, PRUNE1, DDX6, SLFNL1, SNX16, PALLD, LCE1E, CNOT10, SLC49A3, ZNF317, FUT4, ZNF90, JMJD4, PCDH19, AP2B1,
FGF10, MMP25, YIPF6, NUDT9, HTR2C, ECSIT, RRAGA, DRC2, ATAD2, INSM1, MED4, FIZ1, TMEM52, VENTX, SMAP2, RPS29, PHLDA3, HM13, MEAK7, WDR81, PTGES2, ZNF248, RFLNA, CMTM6, BGLAP,
SUPT4H1, PCNX4, MADCAM1, ZDHHC3, LZTR1, ADAT3, TET1, CSE1L, RHOD, SSBP3, GSAP, CALML6, CILK1, HDIP1, SERTAD3, ATP6V0B, SLC12A6, UQCRH, FBXO43, OPRK1, SYTL2, ZNF543, TRIM58, SHOX, UQCRC2,
UBB, IFT27, SCARA3, HEXIM2, RO60, TEKT4, CLCF1, GFM2, KLK2, LILRB1, BIRC5, HYLS1, EAF2, RNF166, TMOD1, ABCB9, SUPT5H, WDR4, MATN3, CALML4, SMIM19, CRYBG3, RANBP10, REC114, S100A4,
CTNND1, PDGFRA, CATSPERD, PDLIM7, LRATD1, SLC61A1, CC2D2B, KIAA1217, BCL6, SLC24A1, MALRD1, EIF2B1, GRIK2, MGLL, IL18RAP, BCLAF1, BCAS3, CHAF1B, RNPS1, ATP8B2, EPS15L1, ARB2A, IQSEC2, RAB35, SETD2,
SSTR5, GPRC5B, MRGPRF, IL17A, RADIL, PIANP, PNMA6F, CDC123, TNIP3, EEF1B2, MTDH, SLC50A1, SZT2, KMT2C, SERPINB7, TRAJ33, FOXR1, SLC9B1, SIGLEC10, PRSS36, TNFAIP3, SF3B1, ELANE, HTR1E, CDH26,
MIB2, ZSWIM9, CXCR1, FKTN, CORO7-PAM16, EBPL, YBEY, UMOD, LGI4, TMEM229B, HAMP, MTA1, AAAS, HYI, DHRSX, HMGB2, WDR17, SPTBN2, SYTL4, CPEB2, PAQR3, TUBA3C, ZMYND19, SKIL, NSMCE3,
TXNL4A, DGUOK, BMPR2, SNRNP40, TPST2, CLDN1, GRIK1, CTNNA1, PPP1R3B, ENPP5, ARHGAP31, GPR83, SLC35G1, TP73, CEACAM21, TPH1, CCDC28B, SPATA21, SLC37A3, USP10, TXNRD3, TCF7, MT1G, EIF4EBP2, FFAR2,
G0S2, TTLL6, CACNA1I, REXO4, DLGAP1, COX19, ARHGAP42, TMEM38A, C12orf57, AMIGO2, ENTHD1, TUBB3, BICRA, NNT, ARHGAP20, IGSF6, MMP2, TBC1D22B, SPIRE2, PAIP2B, CHORDC1, IGFBPL1, TP53AIP1, DNM3, FLRT2,
PSMA5, GARIN2, TRAJ56, ESRP2, GRK6, KLC3, GFRA4, ZNF254, TASOR2, ZNF283, RAF1, IGLV2-18, TUT1, SUCLA2, NEDD8, CCR4, MOB3C, MARK2, CD33, KDM6A, BIVM-ERCC5, SEMA3C, LRRFIP1, TSC22D4, B3GAT1,
UBE2V2, ZNF366, IMMP2L, SNX15, PYROXD2, KIF14, PLPP6, TRPC3, ANOS1, NDUFV3, ZNF160, ECEL1, MOB1B, STARD4, CERS3, DPYSL2, SMYD2, MEOX1, SNX25, PHRF1, COPS3, ZNF449, DNAJB12, TMEM178A, ZNF557,
PRRT1B, RRM1, SUSD1, ADI1, ANG, MCTP1, LMF2, DMGDH, EP300, SUPT3H, TENM2, SLC9A1, GMPS, IL1RAPL2, HAVCR1, PPM1E, MORN5, ADAMTSL3, NDUFA2, PREX2, HRAS, MCM6, OR4F6, FREM3, SH3TC2,
OR10C1, CEP76, TUT4, S100A9, APBA1, RPLP2, DYNC1I2, VHL, TRBV7-9, LCT, HHIPL1, IGFLR1, OR4E2, PSAT1, POLK, BTNL9, EFCC1, ADGRG4, ZNF318, MMP26, PTHLH, MYO16, FAM149A, CTSH, PPP1R27,
TIAL1, TAF2, CLCN3, OBI1, NEK2, CENPQ, TRDV3, PPP1R35, TSGA10, APBB1, FAM161A, DKFZp313A047, CA5B, FTCDNL1, COA4, GOT1L1, CATSPERE, CDC7, H2AC20, FUCA2, FGD4, FRMD4A, NDST2, CRABP1, ZC3H4,
NDUFB3, SPATA19, GDAP2, TBR1, CENPX, CELSR1, MC2R, UFSP1, APOE, SPAG8, RABEP2, FHIP1B, ERMN, UBE2A, SLC37A2, KARS1, GARNL3, FAF2, MIB1, SFXN5, ALG10B, GCNT3, SRD5A2, COPE, CDC25B,
FNBP1L, PIWIL3, UBE2C, PCDH11X, MAP6D1, TTBK2, CAB39L, PPP1R42, DTL, TNFAIP1, AP3M1, PTOV1, DRD4, CDHR5, TRPM2, SLC25A52, BMP4, PLD3, MRPL20, LBHD2, KLF8, EEFSEC, NDUFS2, COMMD3, EIF4E2,
NLE1, OTULINL, PFKL, PLAU, ENTREP2, ATP6V1G2, DUSP5, CIB3, ACBD4, ZC3H12D, LRRC27, PGM2L1, VAPB, ZSWIM6, TTPAL, BEND5, MAT2A, PSMC2, WDR18, MAP2, SIM2, TACR1, MRPS11, CYP4F3, NRP2,
NRG3, SOX5, CRISPLD1, KIF12, TPGS2, FAABTP, ARHGAP19, RAD9B, SPEF2, BBOF1, MAOB, ERMARD, CACNA2D2, ERCC6, PIK3CB, ZNF740, TRIML2, TK1, CLTRN, CKMT2, CLOCK, PLEKHB2, SLC6A17, CDK13, RAB3A,
ZC3H13, MYO15B, CCDC18, RNF225, FAM204A, NBL1, MAGED1, ADGRB3, CNN3, RAMP1, EVI5, DGKA, AGMO, HECW1, CARMIL2, AP1M2, CAT, HSPA4L, SMU1, C19orf25, MCOLN1, ZNF606, GLYAT, RAB6D, IGFBP3,
CAMK2D, ACAP2, CD38, MAT2B, PPID, KLHDC2, PTCD2, ADGRE5, TOX3, GRHL2, TIMM13, CNFN, KCNJ11, MIEF2, RPL7A, RRAGB, ORC4, LCA5, TLE6, ATP6V0E2, MLH1, F11R, ERGIC1, MS4A18, SEZ6,
DNAJC17, CHM, AJAP1, CAPN15, SEC61A2, RNPEP, AXIN2, CUTC, KIF21A, EXOSC4, CD247, DGAT1, ZDHHC2, KLHL25, HTR5A, SINHCAF, PRMT1, KLHDC1, IL27RA, ARHGAP36, MPC2, SCAF11, DNAJC12, EFHD2, ATP6V1D,
LCN6, TDH, ZNF713, ABCG5, CUL9, CNOT3, USP54, FYCO1, SUCLG2, BTBD9, TPBG, TRIM24, SEMA6C, CLEC4C, POMT2, MAPK1IP1L, ZNF488, GNGT1, SRGAP2, B3GNT4, TESMIN, BAIAP2L2, IKBKG, THTPA, ERCC6L,
BCL7A, TTYH1, PIGR, HLX, LPAR3, NXT1, MT-CYB, CD63, DEF6, ECH1, DNAJC7, GLOD4, HDAC2, FSD1, POLR1A, LATS2, IL32, FEZ1, PKP4, RPS24, MGAT4A, CACNA1E, PSMD11, ABCA4, SPG11,
ZNF594, TBC1D21, MT-ND5, DYDC1, SYCE1L, ARG2, JADE3, ERGIC3, DCTPP1, OR7E24, SULF2, PRSS22, INCENP, SIRT3, GAS2L1, MYO5B, CFAP410, MPV17L2, OR51B5, TANC2, NOLC1, WDR73, C1orf87, LRRC36, LHFPL5,
N4BP2L2, CNGA2, MT1M, GLTP, SLC44A2, RND1, CRIP1, PHLDB1, MRPL9, SLC25A20, NDUFAF4, KIR3DX1, MGAT5B, SPINK4, MTFR2, CUL5, CNTN5, KLF17, HINT2, IGLV2-23, TLE4, CDH20, RNF183, GNA12, MRPL2,
TIRAP, EEA1, NAPG, ACHE, LBX2, GLS, CNOT8, IFITM10, EXTL2, TUSC3, KANSL1L, TMEM278, TTC7B, MX2, FAT4, LRP6, SIRT1, RPL12, NAXD, UBASH3B, MAP2K5, PSMB10, RPL36AL, SRSF6, SEH1L,
WFDC5, ADD3, CKLF-CMTM1, ALPK3, CLDN7, PARN, CCNI, SLC25A32, VPS4B, ADGRD1, SCN4A, BATF2, SIPA1L1, STAB1, IGLV6-57, GPR176, MPHOSPH8, P2RY6, PTCD1, PSEN1, SELENBP1, TIMP1, SCGB1D1, HIBADH, ATF6B,
TMEM120A, FAM78A, ZFYVE9, ERICH6, FAM174B, NCKAP1L, UBE2U, RPN2, CD68, LPCAT4, THNSL1, NUP210L, PCID2, KRT16, CTU1, PEX14, SAYSD1, ARMC9, LSS, SSH3, BRI3, TGFBR2, TMOD3, TSPAN4, TRAPPC6B,
ABHD10, KLHL28, NOTCH3, IL1RN, TRO, PHF7, DCLK1, DCDC2C, SERP2, LILRA1, RIOK3, SND1, ZFP62, CARS2, SLC46A3, KIF5C, JPH1, DPY19L1, NRCAM, MB, IARS2, FKSG59, FAM171B, MRPS6, SERPINB6,
ERAP1, KPNA6, STT3A, CFAP107, RMI2, SDSL, FAM227B, MYO5C, HEATR3, CDK5RAP3, PLEKHD1, PCP2, SH3GL3, NFATC1, DNAJB2, RIMS2, ANKRD53, FKBP7, FA2H, MATN2, PUDP, N4BP3, NFE2, INPP4B, NUTF2,
FAM153B, B3GNT3, TIPARP, CEP78, SPSB4, SIRT6, ABCA7, ATP13A5, KRT20, MRPS7, SSUH2, NLN, KPTN, CABP1, CHKA, ANAPC10, CADPS2, CRYL1, LAYN, COMMD10, MLXIPL, CDH6, PSORS1C1, PDK3, PHF23,
SCFD1, DYRK4, PCIF1, MAP7D1, SDC2, CCT5, CTTNBP2NL, DCAF7, KCNJ5, SP100, TMEM177, DEFB115, PABPC4, PIERCE1, LDHB, HSF2, FAM180A, PTCH1, GRAMD2B, NHERF1, SH2D5, GALNT4, TMEM235, EIF4B, RPUSD4,
PIP5K1A, DENND5A, CES2, SLC16A1, ZNF404, LYZ, AFG2B, ZBTB4, MAPRE2, SBK1, JPT2, ZNF182, LRRCC1, ACOT11, ARHGEF6, ZNF343, EPHA6, EYA3, TPRG1L, DOCK8, SYVN1, KIRREL2, RELB, RINT1, HPCAL1,
TRIM16, ACAT2, STARD5, FAM219A, MOGAT3, CIMIP7, FOXD4L5, VCF1, R3HCC1L, MEOX2, COMMD4, FAM50A, TRIM31, CACHD1, PNO1, CEMP1, SSR4, NRXN2, ITGB1, ASIC3, C4BPB, SORCS3, NEDD4, ODAD1, SOX8,
HNRNPC, PYGL, POLR3B, PRXL2B, SHBG, DSC3, LUC7L, SPHKAP, TMEM126B, FBXW2, TRAV12-3, SPINK1, RNF180, COA7, DOLPP1, SLC67A1, MPEG1, ZNF519, SULT1A1, PIH1D2, KLHL12, ARHGEF18, LAMTOR1, ZNF138, DFFA,
CFL2, NPFFR2, ERP44, OR9A2, ASRGL1, ZFYVE16, EAPP, ACAA2, ZNF829, CHP1, AGBL5, ATP9B, NCR3LG1, WNT5A, TRBJ2-4, AIFM3, SLIRP, MRPL10, CASTOR3P, EIF3K, SLC52A2, ZBED4, FAM107A, SVEP1, TBX3,
PDCD5, WNT5B, GREB1, PDZD4, ERN1, NMD3, MID1IP1, AP5B1, RCL1, MT-ATP8, PGLS, CYTH1, RAB5A, TYRO3, FOSL1, MBTPS2, BAIAP3, KCTD3, CDAN1, TRPS1, WIPI1, ASCC1, RPL22L1, CNOT4, MLKL,
ODF4, ZFP91, GTF2E2, NUF2, KDELR2, IGLC3, KCNK3, CADM4, MEIOC, TMT1A, DEDD2, NUPR2, PRKD2, AP3B2, AZIN1, ZNF425, TRHR, CDR2, INSIG1, LTB4R, TRA2B, ROPN1B, ANKRD33B, CAAP1, WDPCP,
RSPRY1, MAP3K13, CAPN11, CASTOR1, SH3BP2, CACNB4, PITPNM3, THAP12, CEP350, HP1BP3, ETV7, TGIF2-RAB5IF, RPRML, COXFA4L3, RELL2, ZNF638, C14orf180, CDKN2A, POLR1F, TRIM37, FUS, TMC6, LANCL2, PGGHG, LDLR,
S100A10, SLC71A2, IGKV4-1, TEF, GAL3ST1, MAP1A, EXPH5, MARCHF10, BARX2, CD80, AHSA1, TBKBP1, EMC2, KHK, DLEC1, PSMD12, CLDN9, SYMPK, SGCE, DENND4A, KIF18B, CACNA1F, SAA2, MUC5B, BAP1,
MLEC, UBE3B, LCMT1, USP22, PRKDC, LYSMD1, FAM110C, PGP, EFHC2, UGT1A5, MMAB, TMED1, PSD, B4GALT4, RFX3, SLC7A7, ZNF346, CASP1, EHF, KIR2DL4, H3-3A, TUBA4A, SAT1, PFDN1, IL10RA,
NEK3, HUS1, STIL, CLEC2L, MT-CO2, ADGRF1, LIMS1, VPS45, BLOC1S4, DPH2, JADE1, TEX14, SBNO2, VSTM1, MRPS27, ADAMTS16, ZNF273, SDC1, JAKMIP2, IFRD1, CBX6, PAAT, ZBTB16, CYB561D1, TAF9,
SLA, KIF6, CHST11, MRTO4, C6orf62, HOXD9, INCA1, DRAXIN, PCSK1N, RBL2, APEH, WAC, DENND1B, ARNT2, ADAMTS10, HNRNPLL, NLRP11, MDP1, DDX51, HMGN2, CHURC1, SOX21, NAA50, TPPP2, CYP4Z1,
GCC1, FOXC1, SIX1, SEPTIN11, VPS26C, SFT2D1, DEFB1, ODF1, PERM1, YY1AP1, MAFF, MSL3, BRD3, SECTM1, CHCHD6, METTL2A, GSC2, SLC29A4, NYAP2, TMSB4X, ELAVL2, PUF60, USP33, GINS4, BRD4,
ETFRF1, MCMDC2, ITPRID2, SNTG1, NIT2, SIAH3, NUDT10, DNAAF6, CDK1, CHADL, POLR3K, CSKMT, EMC3, RNF122, GIPC2, UFC1, ZNF223, VSIG10, EMP2, PGBD2, FOXA1, NTM, ARAP1, PTRH1, HAND2,
FANK1, CBX1, OXGR1, ZNF19, NUDT2, ZFHX2, ETNK1, HECTD4, NRBP1, KRT77, LRRC43, KDM2A, SYT17, LRRC49, GMCL1, UBL3, LRRC30, IVD, SCNN1A, KHDRBS2, GPS1, PCP4, DEAF1, OGT, RPGR,
PFKFB1, NCAPG2, LRP2, CCDC86, POLG, HEMK1, RCOR1, NHLRC3, UBTD1, KIAA0586, NEK5, TMEM245, CENPF, RTP2, RAB2B, MYT1L, HEXIM1, LHX5, CDCA2, CEMIP, E2F7, STX10, TRIM69, PRDX6, TPX2,
GAREM2, MARCHF8, ZNF382, TTPA, FLYWCH2, KCTD17, ATP6AP2, SUOX, RALA, NMBR, CPNE4, SEC22C, TAF1B, ATP6V1G1, DLG2, UBAC1, FAM24B, ROBO3, CD5L, TAPBPL, ANAPC15, FGD1, ROBO1, NARF, NR4A1,
CYB5R5, RBP5, SLIT1, GOLGA2, HAGHL, UQCR10, C2CD2L, PLXDC2, KDM1B, MPO, TRIM35, PTGDR, PRKCZ, MCF2L, RNF32, MT1F, PGAP6, TMEM9B, FZD10, UBE2G1, MTCH2, DMRT1, TMEM185A, EHD4, AMER3,
GPC2, ZNF233, OR6M1, EXT2, SRRM5, RUVBL1, ANKFY1, SLC44A4, MCTP2, SLC35F5, CD226, KIAA1586, GPSM3, HOXA7, HECTD1, CAVIN2, C1QTNF5, FIGN, SELENOF, C12orf42, LRAT, NDUFAF6, MTBP, AMFR, ATAD1,
ULBP3, PLPP5, PLCL2, SLC24A4, PGLYRP1, CAPN8, CCR5, LCMT2, GALR1, ZNF512B, HDGFL3, ZNF200, MTHFD2, KCNK12, ANTXR2, CMIP, EPHA5, SLC35C1, RPA1, CEP19, HES6, PBLD, RD3, PTPN22, TIMM17A,
ADAMTSL4, STIMATE-MUSTN1, GIN1, DPF2, TIPE3, FBXW8, SMIM10L1, RALGAPB, TMEM41B, ADCY5, ZFP82, RC3H2, C3orf80, PAG1, B3GALNT2, TBC1D30, TSPAN13, CNGB1, HDAC5, GPR135, ZNF417, BPTF, P4HA3, IWS1, EGLN1,
RETREG3, TRAPPC4, FBXO42, GLDC, AKR1B1, ELOVL2, STK11, KRT10-AS1, ABCC10, CLDN5, SUMF1, DDAH2, SEMA4G, RAET1G, FRZB, CENPI, SETD4, TMEM218, KCTD20, ARFGEF2, TRIM23, DUOX2, S1PR5, AGTR2, MITD1,
ABHD18, NABP1, HMOX1, CYYR1, STKLD1, IGKV1OR2-108, CHTOP, NTRK1, IRX3, ZZZ3, KY, PCDHGB6, MRPL44, CNTRL, MAP1S, FAP, CARF, ZNF497, EHD2, FOLR2, TATDN3, ARL6IP6, RIGI, EPPIN, SNX6,
ABHD12B, OAZ2, ZNF721, COL4A1, ANGPTL2, ANKS3, MBD6, ZNF878, SCO1, CLPS, SH3GL2, PLEK2, EMC7, SERPINE3, NDUFC2, SEMA6A, MPC1, BCAP29, MTRES1, KRT72, TRIML1, RYBP, TMEM190, ANKRD10, PLAC8,
MPC1L, HSBP1, B3GNT2, C17orf107, RBM27, PLEKHA1, DRC3, SLC22A14, CNKSR2, MORN1, KDM4C, CCDC66, GTF3C5, SLC71A1, ADAM23, SNED1, KLF5, PALM3, KTI12, DIS3L2, CAMK2N2, NFASC, SLC1A3, FAM131B, DPYSL5,
MYOD1, SRSF4, REL, DUOX1, PPT2, DUS4L, KLRG1, PSMB7, SMTNL2, ZNF430, ARV1, NFYC, ZNF304, RASSF7, NRDC, SLC66A1, FOSB, HSPA5, FAM177A1, CDC14B, PFN1, TNPO3, GRK1, GATA4, C5orf47,
CNOT11, NEURL1B, HCN1, ITGBL1, FXYD4, GNAT1, AP2S1, ERF, TCP11L1, ZNF506, TIGD7, GTF2H3, HGH1, ITGA9, TMEM186, TSLIG3C, DTX4, PHLDA1, RAB1B, SLC4A8, SLC12A7, FADD, ATXN10, TMTC3, COG7,
MED31, C11orf87, MYO1D, GNG8, DAGLB, GTSE1, CLPSL2, TBX19, SYNRG, MRM3, FOXN2, HTATSF1, CHKB, SLC5A4, BAG1, IRGQ, PCNX3, TMEM135, CLCN5, RNF20, ANKRD7, FOXJ3, PIWIL4, PTPA, LENG8,
KMT5A, MAPK15, EGF, DUSP22, CLNS1A, AMER1, ZSCAN9, CPEB4, IL17RA, ABTB3, CD72, CTDSP2, MFF, TTC17, STPG2, AK6, NT5DC2, SAMTOR, RRAS, TNFRSF1B, SLC38A3, MTMR7, H2AC4, TMEM161B, SP5,
HLA-DPB1, GCSH, THSD7A, RAB38, KCNK6, CABIN1, NECTIN1, CYP2C19, GRM7, ANO8, IGFL1, SLC25A33, ATP5F1D, TYSND1, GAL3ST3, SOFU1, ZMIZ2, NUDT16, RASGRF1, U2AF1, PGAP1, RAB33A, USO1, BARX1, MEAF6,
TCTN3, RSRC1, ZNF484, XRCC4, CAMK1D, H2AC12, CENPS, PNMA8B, VWA5A, CDC42EP3, SACK1G, SRGAP2C, SLC25A27, FXYD5, CLK3, ADAMTS2, FAM162A, CAP2, RAET1E, RGS4, IGSF8, AASS, PHF21A, CHD6, PTPRU,
RNF43, MATN4, NEK9, DUSP23, TRDC, ZNRF4, CCDC85B, SLC45A4, PLIN3, GMIP, DHX16, DAW1, NOC3L, NME6, ENDOV, ARRB2, NLRX1, SMAD4, MLNR, EPAS1, EPB41, PRKCE, IL10, DNAJC18, AP3B1,
PLIN2, RNF4, COL23A1, RHBDL2, KIF1A, FGF22, MTFP1, TMTC4, FAM120A, UNKL, TPST1, DHRS1, LILRB5, TPH2, RHOF, CNTNAP5, RBM25, TMPO, ZNF185, LGI2, TECR, CCDC85A, XPOT, OR8S1, MCPH1,
C4orf46, RUNDC3A, NTN4, SHANK3, EID3, MST1, CANX, HMG20A, DNAH8, PTH2, LUC7L2, PCSK4, TEX101, SLCO5A1, PTPN21, NUCKS1, KLK13, TRAJ48, ITGA3, KDM4D, SART1, FCSK, CNOT7, MS4A1, SLC26A9,
NTAQ1, CRLS1, CIPC, ASPHD1, SPRR2A, ACOX2, DAB2IP, KCNS3, HROB, PABPN1, NABP2, TRBV7-6, ODC1, DNAJB11, ANKHD1-EIF4EBP3, NEURL4, FBXW7, LHFPL2, SEPSECS, PDE9A, MSI1, TOMM5, DENND4C, XRN2, HSPA1A,
RTL10, PLEKHB1, USP39, ZNF764, ANKS6, SPC25, NEB, RRP15, GGN, FCER1G, FLT4, WDR91, PPP2R3C, FAM13A, DAO, CDK20, PPP1R2, INSM2, CALHM2, DHX29, WDR38, RNF125, SLC5A8, ZNF341, DEPDC4,
C1QL3, ALS2CL, EHD1, ZNF641, MRPL32, SSR2, SARNP, MMEL1, TRAJ59, EMC10, CCDC71L, STK24, ZC3HAV1, DEFB124, NTNG2, ARHGEF39, SLC1A4, RARB, TMEM86A, ANGPTL4, YTHDF2, IGLV3-21, KRT37, DOCK9, TCP11,
HPGDS, UBE2E3, SLC45A2, KRCC1, SYDE2, TINCR, LRRC71, FAM227A, URM1, ARMCX1, U2SURP, GJA8, C1QTNF6, GMPPA, ZNF776, MZF1, NPRL3, TIMELESS, ATP10B, TAGAP, CSPP1, E4F1, LASP1NB, GNMT, SCT,
VSX1, PHACTR2, ZNF101, CDH12, DACH2, ZMYM4, ZNF808, KLHL14, PNISR, NGEF, TIGD1, SHOX2, RNF145, LRRK2, WDR37, SPATC1, DAB1, MED22, ATG4A, ZNF821, ASB6, GIPR, UCHL1, TNKS, KRTAP5-11,
MC1R, MTARC1, COL24A1, MORN2, IRF2, ANKMY1, NUP58, ACKR5, NUPR1, SLC23A2, KLHL1, EIF1AX, UBXN11, KRTAP2-1, PPAT, ZNF581, C5orf34, ARL4C, TMEM131L, CATSPER1, ZNF446, CSTPP1, TMEM117, CAMK2N1, PLGRKT,
IFT172, POLM, ROR2, MOSPD2, CCL15-CCL14, H2BC11, ZBTB40, TRIP13, WDR90, NRG2, NFAM1, TESK2, RGS12, CHCT1, RTL6, LVRN, TDRD15, MCM7, HSF1, NCCRP1, BRCA2, ACSL6, THPO, TNF, FERRY3,
KIAA0930, DDX17, TRADD, LIG4, NISCH, TSPAN11, TNFRSF8, FADS1, CNR2, PCGF2, FGD2, GPR19, SDHAF3, DNAH17, ZNF599, PLB1, RAB17, PCNA, NUP107, BCL9, ADSL, CYP4V2, PPP2R5A, POLR1D, GRID2IP,
THAP9, DNAI4, EEF1AKMT2, CCDC39, ZDHHC7, ZBTB26, IFTAP, CRHBP, TMEM147, PDCD2L, RAX, BACE1, DDX54, DHX58, RALB, IL31RA, MLST8, MED12L, CYP2A7, HCFC2, FGF9, TKFC, MYADM, ZNF133, SIPA1,
URAD, CHMP3, ANKAR, TNRC6C, RIC8A, CD2AP, CALR, NR1H4, ANKRD50, CYTH3, SESN1, CEP89, CBL, CLDN24, CFAP161, CTH, SERPINE1, RPL39, MAPK6, MOG, SH2B2, TMPRSS12, GLMP, MICOS13, TGFBR1,
ABCC6, KLF13, TFCP2, CATSPER4, SFRP4, CPEB3, SMPD2, SDR42E2, CCPG1, KRTAP3-2, DARS2, RBBP7, NANOG, SLC30A9, FLACC1, DDX49, SARDH, PLCH1, CHSY3, RNF222, BMP1, DPY19L3, BEST1, GALM, SCRT1,
ECHDC1, MAMDC2, GATB, GAMT, DLD, TAGLN3, DERL3, ATP1B2, UGGT2, PSMD8, GNAZ, UTP14A, TRMT9B, POFUT2, GPR156, TRIP10, RGMB, LPIN3, ST3GAL1, GATA2, LTA4H, FIP1L1, LIPK, ATP7A, TMPRSS11B,
HOXB4, TAF11, TRIM56, SYTL3, CNTD1, ROR1, LIN28B, SP140L, RPL39L, MRPL49, GPATCH11, CDKL4, HSPA1B, SLC25A35, PLAG1, TF, CYP11B1, VGF, SGO2, NOP10, ZNF628, STK32A, GPR148, ZNF684, RBM4B,
KLHDC8A, DAP3, MC3R, TMEM217, PRELID2, LINC02898, PLCB1, NDST3, TLE1, EXOC3L2, PSMC3, THBS3, UCHL3, LZTS2, PACC1, KRT79, PARP16, ST7, AGPAT1, TIGAR, MALSU1, ENPEP, METTL24, PSMC1, CD74,
GTF2F1, DLGAP5, GBP6, C5orf63, FGR, NINL, ELL3, TNIK, MTMR11, AP1M1, CSF3, CAPN5, TRAPPC3, NKAIN3, ZMYND11, PES1, SLC36A2, SRP72, BTG3, DNM1, GMEB1, POU2AF1, RBM23, MYO1G, CIB1,
IGHV4-34, MRPS30, IK, EPHB2, GPAT3, EPHB3, EFCAB10, TSG101, ENG, RBAK, SPAG11B, NCKIPSD, CNNM3, C2CD2, CYP2F1, N4BP2, KLHL22, MRPL57, ADRB1, ABCA10, ETV3L, KLC4, MAOA, ALPK1, IFNAR1,
PCBP3, PUS7L, SFT2D3, PPAN, TRIM49D1, PHC1, ATG9B, SLC6A5, CTCF, KIF13A, NAT10, IGLV3-19, EVL, PAPPA, TREML2, ATOSA, ARMC7, BRINP1, TMEM203, MT-ND6, QPCT, AK1, TMA16, CNTNAP4, ADAM32,
CDC42BPG, TGM4, DMTF1, RND2, CIAPIN1, MOB3A, SPOCK2, PHETA1, ADH5, PKHD1L1, TMEM247, CHRNA5, ZNF572, TUBB2B, MACROH2A1, TRBV30, STAMBP, C11orf68, TRAJ38, IL4R, ENSA, DHFR2, BTBD2, SOCS6, CDC45,
KDF1, DNTTIP1, RASEF, RHOT1, HSPB8, HSPA12A, HMGN3, FARS2, ABI3, MRM2, SLC27A1, DGKI, RMP64, CEP95, SELE, DPP6, ERFL, TPRG1, MTMR12, REG3A, NAPA, TNXB, KIF21B, ZNF329, FIBCD1,
PRMT8, PLEKHH3, HS3ST3B1, CREBL2, DYNC1LI1, DPP9, PLK3, PCNT, IFT140, NOP56, SLC26A4, LCORL, DENND2B, SLC6A6, ZNF205, SASH1, TRAJ18, PRODH2, KRTAP5-10, LZIC, PLD5, OST4, RFPL3S, PHKB, SGK1,
SLC25A21, ANKLE1, FBXO15, MAX, ZYG11B, LOC102724594, ISOC1, MUC19, NDC1, TMEM105, AOC1, PRSS42P, SIRPB2, SHANK2, PKMYT1, EPS8L1, MAPK3, ZDHHC20, NR4A3, WNT3A, CC2D2A, ZSCAN22, SNRNP27, TNFSF13, ARRDC2,
MRPL53, ZNF443, CCNE1, ERVK3-1, NMUR1, R3HCC1, SLC13A5, NDUFB2, SF3A1, ZNF324B, IDH3G, UNC79, PRKG1, SPATA16, KCNE4, ITPRIP, EPOR, RASGRP4, ASB16, DENND1C, MIS18BP1, TSPAN12, ESX1, COX7C, C1RL,
TACR2, TRAPPC13, SUPT20H, CDC23, TAS2R60, GOPC, LAIR1, CPSF4, ZNF518A, H4C1, TRIM43B, MXD4, LPAR1, GOLGA6A, POLI, FAM193B, CMBL, TVP23A, CCDC124, LAIR2, GALE, OPN4, LYPD5, VPS29, SH2D1B,
PIK3R6, ADAMTS1, FEZF1, HIP1, MT-CO3, NUP153, RPEL1, CASZ1, SGCD, GYS1, NAPEPLD, NPAS2, TMEM132A, SMARCD1, MOK, TTC1, ADAMTS18, SSPOP, TMTC2, KDM2B, CSAD, ZNF570, HLA-B, DNHD1, TOP3B,
LGALS3BP, ADGRG2, MDGA1, CYP2A13, PTDSS1, TMEM265, OPN5, NT5M, PIEZO2, FRMPD4, NDE1, ERP29, CYB5D2, ACOT7, SPINT1, YWHAH, MAT1A, MSANTD2, GPC1, COPG2, ISLR2, C1orf122, LRRC14B, TRIM17, RASGEF1B,
ATG16L1, PCDHGA11, IL31, ZSCAN18, TAGLN2, SOCS2, ATP6V1B1, IQCC, PRRT4, MICAL3, DNAH10OS, FBN3, FUT8, RNF7, OARD1, CFL1, ARHGAP45, FUT1, SRRT, DHRS7B, PFKP, PATE4, TNFRSF10B, CHRM4, PRR33,
CFAP96, KHDRBS3, LONRF1, OR10G7, ADAM29, FCRL4, BANK1, SNRPD3, POP4, TMEM202, ZSCAN16, C1orf50, ASL, SNX13, SPSB3, WDFY1, PITPNC1, PAX3, RNPEPL1, DYM, ASS1, LRP5L, RASSF10, LHCGR, NLGN3,
LILRB2, COX15, AGO3, UBA6, RAVER1, BIN2, ZDHHC12, SMOX, ST8SIA1, CPEB1, OR7A5, ZNF771, CENPM, RASGEF1C, CCDC87, SCN9A, NRM, TRIM50, GDF2, TRBV5-1, PTRHD1, GIMAP8, CPSF7, ADAP1, HOXB2,
KLHDC3, EIPR1, CAMSAP2, COL15A1, NUDT21, FBXL4, C9orf57, C20orf144, STAC, CPSF3, TARBP2, BCL2A1, GGPS1, TTC39C, PNMA1, TMSB10, DDX56, MAP3K21, ULK2, TRIB1, ITFG1, RUMY1, KIAA1191, TP53RK, HPDL,
HSD17B7, LRTOMT, RRS1, UBTF, PSME3, SHC1, HMGCL, RPAP3, VAX1, TNRC6B, XKR6, MNT, USP53, KRTAP17-1, PIAS1, JMJD1C, MAEA, MSX2, RPL9, CROT, GALNT12, VASP, G6PC3, CEP120, LAMTOR3,
ATF1, ATXN2L, CERS6, TDRD9, FBXL18, ME1, QRFPR, GRPR, CNGA3, TMEM65, RMDN2, SCGB1A1, PLPPR1, ZAN, IGLV4-60, TPP1, ZNF839, GNAQ, FGF5, TMEM9, CALM2, PRTN3, KIFC2, GNA11, ZNF814,
SLC25A28, GNG10, ANKRD20A4P, AGPS, ANKRD20A8P, EGR3, HNRNPD, DES, NOP16, PITRM1, CCDC30, PDZK1, DICER1, LSM3, EMG1, LRRC4B, ADAT2, SACK1D, PI4K2A, GNB5, NBPF11, COPZ2, NPAT, TWF2, RNMT,
TBC1D26, ACAT1, GRIN2C, DEFB135, PPDPF, POLR3A, POU2F3, STRBP, MDS2, F5, C18orf32, ADRA2A, BCLAF3, LCE1B, PSIP1, CFAP92, MRPL48, ATP6V0A2, TMEM132B, ETV1, TOR1B, ZDHHC23, H2BC12, ZDHHC24, GRIK4,
CABP4, CSF1, IGLV1-40, IFT56, TECPR2, DAGLA, SPRING, DNAJB6, WDR27, NBAS, PER1, PRDM4, ANKRD23, GLIPR1, SPAG6, IRAG1, CA1, GOLGA7, CLDN18, ADAMTS14, SLC39A1, LLPH, CDCA7, CDKN3, CCDC154,
IL6, CLIP4, ZC3H12A, ZNF266, PPIE, TINF2, TRPV5, SF3B6, ADAM28, ANKRD44, TSLIG3A, ANAPC13, MYL12A, TNFSF10, CLIC3, EDNRA, BAX, SRGAP3, GLP1R, GMNN, IL6ST, ENKUR, MYBL2, ATP6V0E1, SLAMF1,
ABHD1, STK4, PPCDC, CELF6, SLC60A2, ZNF862, STK32C, CXCL12, FCRL2, CCT8, CDK12, PAPOLA, ADAM2, ARPC1A, CCNY, NANOS1, ENDOG, OBSCN-AS1, UPK3B, PILRB, FSTL1, APOA1, USP5, ZCCHC12, IGHD,
NLRP3, MANSC4, CBR4, LBHD1, NBPF1, CDK16, ZNF335, AADACL3, PRIMPOL, NEMP2, SNX8, TNFRSF21, TEKT5, STARD8, PPP1R13L, FAM32A, N4BP1, OPTC, DEFA1, BIRC3, GPR171, CAPN2, CP, SNW1, UAP1,
SOX9, NEMP1, DOP1A, TTC28, IRF2BP1, ADNP, DHDH, FLII, TTLL8, TRBJ2-3, KRT6A, KIF5B, ABHD4, COX16, ZNF644, RRP1, SLC18B1, PSMB3, ARMC6, TRAF4, KLK15, OTUD6A, NKIRAS2, CLDN23, IL20,
KLHL36, ACER3, SLC30A3, KATNA1, DEFB134, SYCE1, CLEC1A, PSKH1, TMEM8B, OTOP3, BRD10, OSBPL7, NIPSNAP1, PSMD9, PLXNB3, IFITM5, ACOT9, ANXA6, PATZ1, CDK5R2, KLHDC10, SETDB1, METTL14, CHL1, GPR137C,
RSRP1, PSMG1, SIX3, BLCAP, GNA15, PCED1A, CBX7, OSBPL10, RPAIN, FDX2, HAT1, SPMIP6, MRAP2, SHROOM1, ANO6, HMBS, AP4S1, CENPVL3, RET, SF3A2, BLVRB, KLK11, CLU, ARHGEF17, ZNF837,
GARS1, ZC3H14, TLX3, CTSE, OBSL1, MATN1, MED27, MRGPRG, PAK5, SERINC2, SPOCK3, CBX4, FBP1, METTL16, RAB6A, GMPR2, TBC1D17, TMEM221, FBLN1, KDM3B, NOL7, NIBAN1, CNTN2, CORO1C, TIMM44,
LATS1, CLUH, ZNF680, SGSM3, FAM177B, RGS2, DIAPH2, DIS3L, RAB3C, TCL1B, FGF20, NADK, DCBLD1, ZNF586, PLEKHG3, ARAF, KIAA0319L, PHLDB3, MBTD1, NUFIP2, CCDC83, TOMM20, RIC1, OR6K6, SLC16A10,
DNAJC8, ARFGAP1, IMPA1, ALG1L2, CLN3, EIF2B4, RMND5B, EIF5A, JPH4, CCNB2, OCEL1, DCTN4, ACSM2B, PVRIG, SPRED3, OTUD4, CCNH, STEAP1, BEAN1, TRPC5, APBB3, IFNGR2, OMP, CNTNAP3B, ZNF521,
GFRA1, EPHB1, ANO10, DHX9, STK38, ADGRL4, FAM120B, GTPBP10, RFT1, NAB2, RPS3A, NFKB1, MCRIP1, GRPEL2, SYNM, MCCC1, PAAF1, MINDY4, TIGD2, GPC6, TRIM3, RIC8B, GCDH, ADORA2B, THAP5,
ENDOU, SLC11A1, RAB8A, PGA5, PLCG1, ACACA, UXT, FPR1, SSC5D, SRPK1, RPS6KA6, TCHP, NDUFA13, SOBP, OGFOD1, CENPK, PSEN2, WDR12, TSHZ3, LRP1, MTUS2, USP13, SLX9, ILK, KIF1C,
TACC2, TBPL1, ZNF454, PHIP, NUDCD3, FOXP2, REPIN1, ZNF43, FNTB, TBC1D12, NTAN1, CMTR2, TTC5, PCDH10, TRAV38-1, VGLL2, TMEM41A, MAPK1, MYL9, RPS6KB2, DDX59, MTR, MADD, MICU3, ROPN1L,
ACTR2, GSR, CCDC148, TMED3, RNASE4, DTWD2, DYNLT5, TTC4, EIF1B, PRKAA2, SLC29A2, PLA2G4E, LIN54, UBE2F-SCLY, MECR, BARHL2, CLEC17A, GPR143, GADD45G, UNC45A, WDR54, BEST3, HNRNPK, RRP9, LAT,
GINM1, SH2D3C, TMEM132C, FLYWCH1, ASNSD1, MRAS, JCAD, CTDSPL, TM2D3, LHX4, SGMS2, IGFBP2, MLX, TP53I13, TRBJ2-2P, DAG1, TRIM66, P2RX2, JAKMIP3, CLCN6, FOXA3, SLC12A4, TTC24, VPS37D, BTAF1,
IER3IP1, USP17L24, GAP43, SHQ1, C1orf21, DDX47, POU6F1, CDK4, ARK2N, NKAPD1, RNF150, MYT1, TIPIN, MARCHF3, ACAD9, EDN1, GPR21, RSPO4, ASB1, REX1BD, DCTN5, MIMS2, ENTPD6, AKT2, CCR10,
PTX3, HSF2BP, SLC49A4, LINC03041, DHODH, CCDC125, CBARP, OR10A3, MOS, UBTD2, PTGDS, BICDL1, OR2H1, VPS39, DDHD1, SIM1, PON3, TMEM230, NCOA5, MRGPRD, CYP27C1, RICTOR, APOA2, NUDCD1, TTC32,
C22orf46P, HIF3A, JMJD6, CDX1, TRBJ2-5, ZNF800, ARPP21, TRIR, RNF19B, NT5DC3, DLGAP2, LRRC72, PEBP4, SPATA31F3, CFAP276, TFPI2, CRX, RCHY1, MIF4GD, KANK4, ERCC6L2, ASXL3, AMIGO1, PIK3R4, PRR15,
RPUSD1, CHID1, IRF9, MBNL3, NFKBID, ACP6, RPS6KB1, PTPRO, WASHC3, SYTL1, HOXC12, IGHJ2, NEGR1, RPL37A, YJU2, STOML2, ALKBH7, SDAD1, PGBD5, MAGEC1, STUB1, RPA3, PTK2, FICD, MAPK7,
ARHGEF25, EIF3F, AAMDC, IL9, PTBP1, JADE2, SLC39A6, GPR162, UBE3D, DPY30, HMX2, SLC13A4, TRAJ50, STIM1, COPZ1, ZNF746, SIGLEC7, FAM237B, ZNF496, GPI, SLC26A2, PRB2, H2BC5, SIN3B, PKD2,
CERK, C8G, ZNF589, STXBP1, DHRS3, RHPN2, HSPB1, DTNA, TRAPPC8, MLF1, ANKRD34B, MBNL1, ZNF451, RBMS3, CFAP251, FGF18, CHEK2, SMG9, LIMD1, ACSF2, DHTKD1, MAPK4, WDR6, NSL1, MLH3,
ARHGEF1, DRAP1, IGSF9B, NGF, ZBTB35, ZNF709, IBTK, CDC42SE2, IMMT, ZNF554, SMIM17, SP110, CLC, MTLN, PCDH18, MRRF, DUSP7, SCMH1, TTYH2, GMNC, EEIG2, TCL1A, ATP23, NECAP1, HAGH,
PSMG2, MTHFD2L, ZNF747, LRRC38, NKX3-2, B4GALT5, TIMM23, ASGR2, MEIOSIN, SPATA6L, CPNE8, IGF2BP2, ZFAND2A, ZNF627, NOM1, SRD5A3, GATAD1, RPS13, B9D1, GDF15, MRPL18, PPEF1, POM121, SNAP29, PRR5,
ASIC2, GLP2R, NDUFS5, RASGRP3, INO80E, RTN4RL2, SDHAF2, DDAH1, HBG2, CREBRF, FAM20C, REC8, TSEN34, RAB9A, DENND5B, LIN7C, KRTAP5-5, PREPL, PIGF, BBS9, CRLF3, FOXB1, ARIH2OS, IPO13, ZNF677,
FPR2, COX6A1, ART1, USP19, KYAT3, ELN, IER2, RAMP3, SCGB2A1, ANKLE2, LIN52, SLC44A1, TWF1, EIF2S2, ABHD16A, TFEC, CRELD2, DMRTA2, GTF3C3, SGIP1, SOCS7, SRXN1, LYN, CCND2, MUC17

Transcription factor: SUZ12 (SUZ12 polycomb repressive complex 2 subunit)
